GAD Gene-Disease Associations
Organism: Homo sapiens
Source: Harmonizome
Gene-disease associations curated from genetic association studies

headache; migraine disorders; neurogenic inflammation: CX3CR1
  disease cluster belonging to disease group unknown (Genetic Association Database)
arthritis, rheumatoid; atherosclerosis; rheumatoid arthritis: IL6
  disease cluster belonging to disease group immune (Genetic Association Database)
neuroticism, major depression, and anxiety disorders: HTR1A
  disease cluster belonging to disease group psych (Genetic Association Database)
carcinoma, basal cell; melanoma; skin basal cell carcinoma; skin neoplasms: BRCA1, BRCA2
  disease cluster belonging to disease group cancer (Genetic Association Database)
carcinoma, squamous cell; condylomata acuminata; epidermodysplasia verruciformis; squamous cell carcinoma; tumor virus infections; warts, genital: TP53
  disease cluster belonging to disease group cancer (Genetic Association Database)
juvenile endogenous attack-like psychoses: BDNF, COMT, DRD2, DRD3, DRD4, SLC6A4
  disease cluster belonging to disease group psych (Genetic Association Database)
central nervous system neoplasms; central nervous system tumors; glioma: MIR196A2
  disease cluster belonging to disease group cancer (Genetic Association Database)
lung neoplasms; neoplasm of lung ; neoplasms: NBN
  disease cluster belonging to disease group cancer (Genetic Association Database)
opioid-related disorders; tobacco use disorder: CHRNA3, CHRNA5
  disease cluster belonging to disease group chemdependency (Genetic Association Database)
hypercholesterolemia; h. pylori infection; coagulation disorder: ABCB1, CYP1A1, CYP2C19, CYP2C9, CYP2D6, NAT2
  disease cluster belonging to disease group metabolic (Genetic Association Database)
obesity; overnutrition; pregnancy complications: FTO
  disease cluster belonging to disease group metabolic (Genetic Association Database)
atrophy; dyspepsia; gastritis; helicobacter infections; peptic ulcer: IL1B, IL1RN
  disease cluster belonging to disease group infection (Genetic Association Database)
albuminuria; hypertension; kidney diseases: LEP, TGFB1, TGFB3
  disease cluster belonging to disease group renal (Genetic Association Database)
fibromyalgia; hyperalgesia; pain, intractable: COMT, DRD3
  disease cluster belonging to disease group unknown (Genetic Association Database)
early-onset familial alzheimer's disease: PSEN1, PSEN2
  disease cluster belonging to disease group neurological (Genetic Association Database)
adrenoleukodystrophy; demyelinating diseases; metabolic diseases: DHFR, MTHFR, MTR, MTRR
  disease cluster belonging to disease group unknown (Genetic Association Database)
type 2 diabetic nephropathy: ACE, AGT, AGTR1
  disease cluster belonging to disease group renal (Genetic Association Database)
adenocarcinoma; adenocarcinoma, bronchiolo-alveolar; adenomatosis, pulmonary; lung neoplasms; neoplasm invasiveness; neoplasm of lung ; precancerous conditions: EGFR
  disease cluster belonging to disease group cancer (Genetic Association Database)
leukemia, lymphocytic, chronic; leukemia, lymphocytic, chronic, b-cell; lung neoplasms; neoplasm of lung: TP53
  disease cluster belonging to disease group cancer (Genetic Association Database)
alzheimer disease; down syndrome: APOE
  disease cluster belonging to disease group neurological (Genetic Association Database)
mannose-binding lectin levels: MBL2
  disease cluster belonging to disease group metabolic (Genetic Association Database)
mental retardation; syndrome: MEF2C
  disease cluster belonging to disease group developmental (Genetic Association Database)
neural tube defects; spinal dysraphism: TP53, TXN2
  disease cluster belonging to disease group developmental (Genetic Association Database)
carcinoma; colorectal neoplasms; neoplasm metastasis: CYP3A4
  disease cluster belonging to disease group cancer (Genetic Association Database)
chorioamnionitis; infection of amniotic sac and membranes; leukomalacia, periventricular: IL6
  disease cluster belonging to disease group reproduction (Genetic Association Database)
p-glycoprotein: ABCB1
  disease cluster belonging to disease group other (Genetic Association Database)
levels of antibodies to 60-kda heat-shock proteins: IL6
  disease cluster belonging to disease group other (Genetic Association Database)
anemia; anemia, sickle cell; hemoglobin c disease; hemoglobin sc disease; heterozygous haemoglobin s; malaria, falciparum; parasitemia; sickle cell anemia; sickle cell trait: HBB
  disease cluster belonging to disease group unknown (Genetic Association Database)
wide-angle glaucoma: OPTN
  disease cluster belonging to disease group vision (Genetic Association Database)
diabetes, type 2; obesity; birth weight: NR0B2
  disease cluster belonging to disease group metabolic (Genetic Association Database)
